Gene set: acute urate nephropathy
Species: Homo sapiens
Database: Harmonizome dataset DISEASES Text-mining Gene-Disease Association Evidence Scores
Set type: disease
Association: gene-disease associations from automated text-mining of biomedical literature
Measurement: association by text-mining

Genes (18):
- ZNF365 (zinc finger protein 365)
- CARMIL1 (capping protein regulator and myosin 1 linker 1)
- RHCG (Rh family C glycoprotein)
- SLC26A6 (solute carrier family 26 member 6)
- SLC9A3 (solute carrier family 9 member A3)
- CLNK (cytokine dependent hematopoietic cell linker)
- HPRT1 (hypoxanthine phosphoribosyltransferase 1)
- AGXT (alanine--glyoxylate aminotransferase)
- HAVCR1 (hepatitis A virus cellular receptor 1)
- GLS (glutaminase)
- SLC2A6 (solute carrier family 2 member 6)
- TRIM37 (tripartite motif containing 37)
- GLS2 (glutaminase 2)
- GGT2P (gamma-glutamyltransferase 2, pseudogene)
- SLC2A9 (solute carrier family 2 member 9)
- MGAM (maltase-glucoamylase)
- INS (insulin)
- GGT1 (gamma-glutamyltransferase 1)
